Structure: trachea (part 1 of 4)
Species: Mus musculus
Database: Alliance of Genome Resources curated wild-type expression
Identifier: EMAPA:16853
Parent terms: part of lower respiratory tract
Child terms with annotated genes: trachea mesenchyme (76); trachea epithelium (145); trachea vascular element (3); carina trachea (6); trachea cartilaginous ring (51); trachea smooth muscle (12); trachealis (1); trachea blood vessel (6); trachea connective tissue (44)
Aspect: anatomical structure

Genes expressed here (1969):
- Whamm: (TS28, knock-in reporter) PMID:24194600
- Fgf18 (fibroblast growth factor 18): (TS22, RNA in situ) PMID:14681479
- Hadha: (TS22, RNA in situ) PMID:14681479
- Scaf4: (TS22, RNA in situ) PMID:14681479
- Fmnl3: (TS28, knock-in reporter) PMID:24194600
- Sema3c: (TS22, RNA in situ) PMID:14681479
- Zfp207: (TS28, knock-in reporter) PMID:24194600
- Hes1: (TS23, RNA in situ) PMID:21267068
- Adgrb2: (TS28, knock-in reporter)
- Tmem86b: (TS28, knock-in reporter) PMID:24194600
- Inpp5e: (TS28, knock-in reporter) PMID:24194600
- Ddt (D-dopachrome tautomerase): (TS28, knock-in reporter) PMID:24194600
- S100a6: (TS28, knock-in reporter) PMID:24194600
- Fgf1: (TS22, RNA in situ) PMID:14681479
- Yars1: (TS22, RNA in situ) PMID:14681479
- Fzd6: (TS22, RNA in situ) PMID:14681479
- Slc50a1: (TS28, knock-in reporter) PMID:24194600
- Ivns1abp: (TS23, RNA in situ) PMID:21267068
- Cacnb2: (TS28, knock-in reporter) PMID:24194600
- Xrcc3: (TS28, knock-in reporter) PMID:24194600
- Ncbp3: (TS28, knock-in reporter) PMID:24194600
- Hsf1: (TS28, knock-in reporter) PMID:24194600
- Klf7: (TS28, knock-in reporter) PMID:24194600
- Acot2: (TS22, RNA in situ) PMID:14681479
- Uchl1: (TS22, RNA in situ) PMID:14681479
- Ddost: (TS22, RNA in situ) PMID:14681479
- Cilk1: (TS28, knock-in reporter) PMID:24194600
- Tab2: (TS22, RNA in situ) PMID:14681479
- Ghitm: (TS22, RNA in situ) PMID:14681479
- Zfyve21: (TS28, knock-in reporter) PMID:24194600
- Plcl2: (TS22, RNA in situ) PMID:14681479
- Frzb: (TS22, RNA in situ) PMID:14681479
- Crocc: (TS28, western) PMID:12427867
- Rab11fip5: (TS28, knock-in reporter) PMID:24194600
- Ppp1r35: (TS28, knock-in reporter) PMID:24194600
- Bacc1 (BPTF associated chromatin complex component 1): (TS28, knock-in reporter) PMID:24194600
- R3hcc1l: (TS28, knock-in reporter) PMID:24194600
- Coq8b: (TS28, knock-in reporter) PMID:24194600
- Slc38a7: (TS23, RNA in situ) PMID:21267068; (TS22, RNA in situ) PMID:14681479
- Ylpm1 (YLP motif containing 1): (TS28, knock-in reporter) PMID:24194600
- Fam13b: (TS28, knock-in reporter) PMID:24194600
- Tmem151b: (TS28, knock-in reporter) PMID:24194600
- Pcyt2: (TS22, RNA in situ) PMID:14681479
- Trpc6: (TS28, knock-in reporter) PMID:24194600
- Gstp1: (TS22, RNA in situ) PMID:14681479
- Rer1: (TS28, knock-in reporter) PMID:24194600
- Ntan1: (TS22, RNA in situ) PMID:14681479
- Ube2m: (TS28, knock-in reporter) PMID:24194600
- Gjb3: (TS28, knock-in reporter) PMID:24194600
- Cux1: (TS22, RNA in situ) PMID:14681479
- Ubxn2a: (TS28, knock-in reporter) PMID:24194600
- Gjc1: (TS24, RNA in situ) PMID:10381888; (TS23, RNA in situ) PMID:21267068; 2 more
- Igfbp7: (TS28, knock-in reporter) PMID:24194600
- Mdk: (TS28, knock-in reporter) PMID:24194600; (TS22, RNA in situ) PMID:14681479
- Cad (carbamoyl-phosphate synthetase 2, aspartate transcarbamylase, and dihydroorotase): (TS22, RNA in situ) PMID:14681479
- Aff3: (TS22, RNA in situ) PMID:14681479
- Pgam2 (phosphoglycerate mutase 2): (TS22, RNA in situ) PMID:14681479
- Pigm: (TS28, knock-in reporter) PMID:24194600
- Fhod1: (TS23, RNA in situ) PMID:21267068
- Trip13: (TS28, knock-in reporter) PMID:24194600
- Mrps18c (mitochondrial ribosomal protein S18C): (TS23, RNA in situ) PMID:21267068; (TS28, knock-in reporter) PMID:24194600
- Cemip2: (TS22, RNA in situ) PMID:17953485; (TS22, RNA in situ) PMID:14681479
- Nudt21: (TS22, RNA in situ) PMID:14681479
- Ism1: (TS23, RNA in situ) PMID:21267068
- Slc38a12: (TS28, knock-in reporter) PMID:24194600
- Micu1: (TS28, knock-in reporter) PMID:24194600
- Uqcrc1: (TS22, RNA in situ) PMID:14681479
- Lpin3: (TS28, knock-in reporter) PMID:24194600
- Ghr: (TS28, knock-in reporter) PMID:24194600
- Akap7: (TS28, knock-in reporter) PMID:24194600
- Etfbkmt: (TS28, knock-in reporter) PMID:24194600
- Cldn14: (TS22, RNA in situ) PMID:12466854
- Ndufs1: (TS22, RNA in situ) PMID:14681479
- Syncrip: (TS22, RNA in situ) PMID:14681479
- Lsp1: (TS21, RNA in situ) PMID:7706408
- Ccl26: (TS28, knock-in reporter) PMID:24194600
- Nog: (TS21, knock-in reporter) PMID:12781691
- Ppm1f: (TS28, knock-in reporter)
- Aard: (TS28, knock-in reporter) PMID:24194600
- Hmgb2: (TS23, RNA in situ) PMID:21267068
- Farsb: (TS22, RNA in situ) PMID:14681479
- Prim1: (TS22, RNA in situ) PMID:14681479
- Tmeff1: (TS22, RNA in situ) PMID:14681479
- Tle3: (TS22, RNA in situ) PMID:14681479
- Nsun5: (TS28, knock-in reporter) PMID:24194600
- Sepsecs: (TS22, RNA in situ) PMID:14681479
- Primpol: (TS28, knock-in reporter) PMID:24194600
- Mrpl58: (TS28, knock-in reporter) PMID:24194600
- Bbs7: (TS28, knock-in reporter) PMID:24194600
- Ipp: (TS28, knock-in reporter) PMID:24194600
- Mars1: (TS22, RNA in situ) PMID:14681479
- AI837181: (TS28, knock-in reporter) PMID:24194600
- Aqp1: (TS28, knock-in reporter) PMID:24194600
- Wnk1: (TS22, RNA in situ) PMID:14681479
- Junb: (TS28, knock-in reporter) PMID:24194600
- Rbms1: (TS28, knock-in reporter) PMID:24194600
- Sox4: (TS22, RNA in situ) PMID:14681479; (TS23, RNA in situ) PMID:21267068; 1 more
- Sox6: (TS26, RT-PCR) PMID:28827394
- Lama4: (TS28, knock-in reporter) PMID:24194600
- Prkci (protein kinase C, iota): (TS23, RNA in situ) PMID:21267068
- Slc35g1: (TS28, knock-in reporter) PMID:24194600
- Hhip: (TS23, RNA in situ) PMID:21267068
- Il10rb: (TS22, RNA in situ) PMID:14681479
- Pank3: (TS22, RNA in situ) PMID:14681479; (TS28, knock-in reporter) PMID:24194600
- Enpp2: (TS22, RNA in situ) PMID:14681479; (TS23, RNA in situ) PMID:21267068
- Cadm1: (TS23, RNA in situ) PMID:21267068
- Snw1: (TS22, RNA in situ) PMID:14681479
- Fars2: (TS22, RNA in situ) PMID:14681479
- Sacm1l: (TS28, knock-in reporter) PMID:24194600
- Kctd16: (TS23, RNA in situ) PMID:21267068
- Rnf112: (TS28, knock-in reporter) PMID:24194600
- Fbxo30: (TS28, knock-in reporter) PMID:24194600
- Tmed10: (TS28, knock-in reporter) PMID:24194600
- Hoxc6: (TS20, RNA in situ) PMID:7918106
- Dcaf10: (TS28, knock-in reporter) PMID:24194600
- Krt15: (TS23, RNA in situ) PMID:21267068
- Pcgf2: (TS28, knock-in reporter) PMID:24194600
- Serpinb2: (TS28, knock-in reporter) PMID:24194600
- Aldh1a3 (aldehyde dehydrogenase family 1, subfamily A3): (TS22, RNA in situ) PMID:14681479
- Tnc: (TS20, immunohistochemistry) PMID:8601035
- Ahnak: (TS28, knock-in reporter) PMID:24194600
- Otoa: (TS28, knock-in reporter) PMID:24194600
- Paxbp1: (TS22, RNA in situ) PMID:14681479
- Zmiz2: (TS28, knock-in reporter) PMID:24194600
- Commd9: (TS28, knock-in reporter) PMID:24194600
- Cpb1: (TS28, knock-in reporter) PMID:24194600
- Prelp: (TS28, knock-in reporter) PMID:24194600
- Zbtb4: (TS28, knock-in reporter) PMID:24194600
- Ganab (alpha glucosidase 2 alpha neutral subunit): (TS22, RNA in situ) PMID:14681479
- Ctso: (TS28, knock-in reporter) PMID:24194600
- Cwc27: (TS28, knock-in reporter) PMID:24194600
- Gga1: (TS28, knock-in reporter) PMID:24194600
- Slc35e2: (TS28, knock-in reporter) PMID:24194600
- Marcksl1: (TS22, RNA in situ) PMID:14681479
- Vsig8: (TS28, knock-in reporter) PMID:24194600
- Cpt2: (TS22, RNA in situ) PMID:14681479
- Nedd4: (TS28, knock-in reporter) PMID:24194600
- Bmpr1a (bone morphogenetic protein receptor, type 1A): (TS22, RNA in situ) PMID:14681479
- Endog: (TS28, knock-in reporter) PMID:24194600
- Plpp6: (TS28, knock-in reporter) PMID:24194600
- Eme1: (TS23, RNA in situ) PMID:21267068
- Parpbp: (TS28, knock-in reporter) PMID:24194600
- Adipor1: (TS28, knock-in reporter) PMID:24194600
- Sox5: (TS26, RT-PCR) PMID:28827394; (TS22, RNA in situ) PMID:14681479
- Notch1 (notch 1): (TS28, knock-in reporter) PMID:24194600
- Agpat2: (TS22, RNA in situ) PMID:14681479
- Ogfod3: (TS28, knock-in reporter) PMID:24194600
- Nid2: (TS28, knock-in reporter) PMID:24194600
- Elof1 (ELF1 homolog, elongation factor 1): (TS28, knock-in reporter) PMID:24194600
- Got2: (TS22, RNA in situ) PMID:14681479
- Ap1ar: (TS28, knock-in reporter) PMID:24194600
- Cep83 (centrosomal protein 83): (TS28, knock-in reporter) PMID:24194600
- Stx16: (TS28, knock-in reporter) PMID:24194600
- Sart1: (TS28, knock-in reporter) PMID:24194600
- Akr1d1: (TS28, knock-in reporter) PMID:24194600
- Scarf2: (TS28, knock-in reporter) PMID:24194600
- Fam20a: (TS28, knock-in reporter) PMID:24194600
- Anxa8: (TS23, RNA in situ) PMID:21267068
- Eln: (TS23, RNA in situ) PMID:21267068
- Cbx5: (TS22, RNA in situ) PMID:14681479
- Pde8a: (TS28, knock-in reporter) PMID:24194600
- Ptprm: (TS22, RNA in situ) PMID:14681479
- Rara (retinoic acid receptor, alpha): (TS22, RNA in situ) PMID:14681479
- Micos13: (TS28, knock-in reporter) PMID:24194600
- Ptpn14: (TS28, knock-in reporter) PMID:24194600
- Nme2 (NME/NM23 nucleoside diphosphate kinase 2): (TS22, RNA in situ) PMID:14681479; (TS28, knock-in reporter) PMID:24194600
- Spef1: (TS28, knock-in reporter) PMID:24194600
- Matn1: (TS28, northern) PMID:8665920; (TS28, RT-PCR) PMID:8665920; 1 more
- Dnttip1: (TS28, knock-in reporter) PMID:24194600
- Hes6: (TS22, RNA in situ) PMID:14681479; (TS23, RNA in situ) PMID:21267068
- Rab27b: (TS28, knock-in reporter) PMID:24194600
- Tgif2: (TS22, RNA in situ) PMID:14681479
- Ptpdc1: (TS28, knock-in reporter) PMID:24194600
- Pccb: (TS28, knock-in reporter) PMID:24194600
- Mthfd2: (TS22, RNA in situ) PMID:14681479
- Toe1: (TS28, knock-in reporter) PMID:24194600
- Arih2: (TS28, knock-in reporter) PMID:24194600
- Pgcka1: (TS23, RNA in situ) PMID:21267068
- Eef1akmt2: (TS28, knock-in reporter) PMID:24194600
- Pax7: (TS28, knock-in reporter) PMID:24194600
- Eps8l1: (TS28, knock-in reporter) PMID:24194600
- Ehmt1: (TS22, RNA in situ) PMID:14681479
- Rassf10: (TS19, RNA in situ) PMID:32047266
- Zdbf2: (TS27, RT-PCR) PMID:24589776; (TS28, RT-PCR) PMID:24589776
- Plcd3: (TS22, RNA in situ) PMID:14681479
- Hoxa2: (TS22, RNA in situ) PMID:14681479
- Mettl28: (TS28, knock-in reporter) PMID:24194600
- Rspo1: (TS28, knock-in reporter) PMID:24194600
- Sema6c: (TS28, knock-in reporter)
- Trappc2b: (TS28, knock-in reporter) PMID:24194600
- Psmf1: (TS28, knock-in reporter) PMID:24194600
- Jag2: (TS28, knock-in reporter) PMID:24194600
- Aff4: (TS22, RNA in situ) PMID:14681479
- Esco2: (TS22, RNA in situ) PMID:14681479
- Dbn1: (TS28, knock-in reporter) PMID:24194600
- Chst2: (TS22, RNA in situ) PMID:14681479
- Tgfbr1 (transforming growth factor, beta receptor I): (TS28, knock-in reporter)
- Gna14: (TS23, RNA in situ) PMID:21267068
- Calcb (calcitonin-related polypeptide, beta): (TS22, RNA in situ) PMID:14681479
- Mmgt2: (TS28, knock-in reporter) PMID:24194600
- Nme1: (TS22, RNA in situ) PMID:14681479
- Moxd1: (TS28, knock-in reporter) PMID:24194600
- Rab4a: (TS28, knock-in reporter) PMID:24194600
- Lig1 (ligase I, DNA, ATP-dependent): (TS22, RNA in situ) PMID:14681479
- Rgs22: (TS28, knock-in reporter) PMID:24194600
- Cmtr2: (TS28, knock-in reporter) PMID:24194600
- Pdgfc: (TS19, immunohistochemistry) PMID:11744381; (TS24, immunohistochemistry) PMID:11744381
- Ndrg4: (TS28, knock-in reporter) PMID:24194600
- Cdkn1a: (TS26, RNA in situ) PMID:9651526; (TS28, knock-in reporter) PMID:24194600
- Ryr2: (TS28, knock-in reporter) PMID:24194600
- Parva: (TS22, RNA in situ) PMID:14681479
- Slc75a1: (TS28, knock-in reporter) PMID:24194600
- Rint1: (TS28, knock-in reporter) PMID:24194600
- Chic2 (cysteine-rich hydrophobic domain 2): (TS28, knock-in reporter) PMID:24194600
- Cldn6: (TS28, RT-PCR) PMID:18213590
- Eif1ad (eukaryotic translation initiation factor 1A domain containing): (TS28, knock-in reporter) PMID:24194600
- Mir205: (TS26, knock-in reporter) PMID:24116130
- Rnf133: (TS28, knock-in reporter) PMID:24194600
- Nfia: (TS22, RNA in situ) PMID:14681479
- B3galt2: (TS28, knock-in reporter)
- Ppil1: (TS23, RNA in situ) PMID:21267068
- Chpt1: (TS28, knock-in reporter) PMID:24194600
- Rbm4: (TS22, RNA in situ) PMID:14681479
- Dgka: (TS23, RNA in situ) PMID:21267068; (TS22, RNA in situ) PMID:14681479
- Cacna1s: (TS28, knock-in reporter) PMID:24194600
- Cdk20: (TS23, knock-in reporter) PMID:32317081
- Bmper: (TS20, immunohistochemistry) PMID:18789316
- Mrpl18: (TS28, knock-in reporter) PMID:24194600
- Actrt3: (TS28, knock-in reporter) PMID:24194600
- Uqcr10: (TS22, RNA in situ) PMID:14681479
- Tbc1d1: (TS28, knock-in reporter) PMID:24194600
- Abcf2: (TS22, RNA in situ) PMID:14681479
- C1galt1: (TS22, RNA in situ) PMID:14681479
- Itga3: (TS22, RNA in situ) PMID:14681479; (TS23, RNA in situ) PMID:21267068
- Ext2: (TS22, RNA in situ) PMID:14681479
- Tubb4b: (TS26, immunohistochemistry) PMID:28827394
- Hsd17b1: (TS28, knock-in reporter) PMID:24194600
- Anp32a: (TS22, RNA in situ) PMID:14681479
- Ctps2: (TS22, RNA in situ) PMID:14681479
- Ppp1r26: (TS28, knock-in reporter) PMID:24194600
- Ube2b: (TS28, knock-in reporter) PMID:24194600
- Bbox1: (TS28, knock-in reporter) PMID:24194600
- Sgpl1: (TS28, knock-in reporter) PMID:24194600
- Kcnk1 (potassium channel, subfamily K, member 1): (TS23, RNA in situ) PMID:21267068
- Pfdn5: (TS28, knock-in reporter) PMID:24194600
- Fnta: (TS28, knock-in reporter) PMID:24194600
- Elovl5: (TS22, RNA in situ) PMID:14681479
- Abca3: (TS28, knock-in reporter) PMID:24194600; (TS28, RT-PCR) PMID:16982851
- Lpar6: (TS28, knock-in reporter) PMID:24194600
- Fstl1: (TS28, RT-PCR) PMID:20861081; (TS28, knock-in reporter) PMID:24194600; 1 more
- Ywhah: (TS22, RNA in situ) PMID:14681479
- Nr2f2: (TS22, RNA in situ) PMID:14681479; (TS23, RNA in situ) PMID:21267068
- Map4k3 (mitogen-activated protein kinase kinase kinase kinase 3): (TS22, RNA in situ) PMID:14681479
- Ckb: (TS28, knock-in reporter) PMID:24194600
- Slc35g2: (TS23, RNA in situ) PMID:21267068
- Spag17: (TS28, knock-in reporter) PMID:24194600
- Otx1 (orthodenticle homeobox 1): (TS22, RNA in situ) PMID:17953485; (TS22, RNA in situ) PMID:14681479
- Dgkq: (TS19, immunohistochemistry) PMID:24079595; (TS26, immunohistochemistry) PMID:24079595
- Nf2 (neurofibromin 2): (TS22, RNA in situ) PMID:14681479
- Acp1: (TS22, RNA in situ) PMID:14681479
- Cdc42: (TS28, knock-in reporter) PMID:24194600
- Pigo: (TS28, knock-in reporter) PMID:24194600
- Cfap206: (TS28, RT-PCR) PMID:32376681
- Hoxa5: (TS26, RT-PCR) PMID:28827394; (TS20, RNA in situ) PMID:1976088; 1 more
- Adcy5: (TS22, RNA in situ) PMID:14681479
- Cotl1: (TS23, RNA in situ) PMID:21267068
- Efna2: (TS28, knock-in reporter) PMID:24194600
- Sox18: (TS28, knock-in reporter) PMID:24194600
- Plin4: (TS28, knock-in reporter) PMID:24194600
- Tomm6: (TS28, knock-in reporter) PMID:24194600
- Cdk6: (TS28, knock-in reporter) PMID:24194600
- Cdh3: (TS22, RNA in situ) PMID:14681479
- Rdh5: (TS18, RNA in situ) PMID:9539749; (TS16, RNA in situ) PMID:9539749
- Cnppd1: (TS28, knock-in reporter) PMID:24194600
- Acvr1: (TS28, knock-in reporter) PMID:24194600
- Rpp14: (TS22, RNA in situ) PMID:14681479
- Ccno: (TS28, western) PMID:39094231
- Atp5po: (TS28, knock-in reporter) PMID:24194600
- Nudt13: (TS28, knock-in reporter) PMID:24194600
- Nptn: (TS28, knock-in reporter) PMID:24194600
- Rnmt (RNA (guanine-7-) methyltransferase): (TS28, knock-in reporter) PMID:24194600
- Trib1: (TS28, knock-in reporter) PMID:24194600
- Setmar: (TS22, RNA in situ) PMID:14681479
- Pcsk5: (TS28, knock-in reporter) PMID:24194600
- Pdgfrb: (TS28, knock-in reporter) PMID:24194600
- Ccdc141: (TS28, knock-in reporter) PMID:24194600
- Evi2b: (TS28, knock-in reporter) PMID:24194600
- Bambi: (TS28, knock-in reporter) PMID:24194600; (TS22, RNA in situ) PMID:14681479
- Liat1: (TS28, knock-in reporter) PMID:24194600
- Hgf: (TS22, RNA in situ) PMID:14681479
- Ift74: (TS28, knock-in reporter) PMID:24194600
- Ube2a (ubiquitin-conjugating enzyme E2A): (TS28, knock-in reporter) PMID:24194600
- Fgf9: (TS28, knock-in reporter) PMID:24194600
- Tspan18 (tetraspanin 18): (TS28, knock-in reporter) PMID:24194600
- Frat2: (TS22, RNA in situ) PMID:14681479
- Dnase1l2: (TS28, knock-in reporter) PMID:24194600
- Smim8 (small integral membrane protein 8): (TS28, knock-in reporter) PMID:24194600
- Sdc4: (TS23, RNA in situ) PMID:21267068; (TS28, knock-in reporter) PMID:24194600
- Abhd8 (abhydrolase domain containing 8): (TS28, knock-in reporter) PMID:24194600
- Pum2: (TS28, knock-in reporter) PMID:24194600
- Acadl: (TS22, RNA in situ) PMID:14681479
- Ckap5: (TS23, RNA in situ) PMID:21267068
- Serpinb6a: (TS23, RNA in situ) PMID:21267068
- Rrm1 (ribonucleotide reductase M1): (TS28, knock-in reporter) PMID:24194600; (TS22, RNA in situ) PMID:14681479
- A4galt: (TS28, knock-in reporter) PMID:24194600
- Tmem184b: (TS28, knock-in reporter) PMID:24194600
- Ankib1: (TS28, knock-in reporter) PMID:24194600
- Inhba (inhibin beta-A): (TS23, RNA in situ) PMID:21267068
- Rnf13: (TS28, knock-in reporter) PMID:24194600
- Fads1: (TS28, knock-in reporter) PMID:24194600
- Acad9: (TS22, RNA in situ) PMID:14681479
- Dram2: (TS28, knock-in reporter) PMID:24194600
- Nfat5: (TS28, knock-in reporter) PMID:24194600
- Prdx1: (TS22, RNA in situ) PMID:14681479
- Mau2: (TS22, RNA in situ) PMID:14681479
- Rassf7: (TS23, RNA in situ) PMID:21267068
- Oat: (TS22, RNA in situ) PMID:14681479
- Rfx7: (TS22, RNA in situ) PMID:14681479; (TS28, knock-in reporter) PMID:24194600
- Pla2g4e: (TS22, RNA in situ) PMID:14681479
- Pds5b: (TS22, RNA in situ) PMID:14681479
- Kpna1: (TS23, RNA in situ) PMID:21267068
- Lrrc51: (TS28, knock-in reporter) PMID:24194600
- Ca15: (TS22, RNA in situ) PMID:14681479
- Dse: (TS28, knock-in reporter) PMID:24194600
- Camk1: (TS28, knock-in reporter) PMID:24194600
- Ube4b: (TS22, RNA in situ) PMID:14681479
- Zfp580: (TS28, knock-in reporter) PMID:24194600
- Efna3: (TS22, RNA in situ) PMID:14681479
- Inf2 (inverted formin, FH2 and WH2 domain containing): (TS28, knock-in reporter) PMID:24194600
- Pcsk6: (TS23, RNA in situ) PMID:21267068
- Sst (somatostatin): (TS28, knock-in reporter) PMID:24194600
- Hoxa3: (TS20, RNA in situ)
- Uqcrh: (TS22, RNA in situ) PMID:14681479; (TS23, RNA in situ) PMID:21267068
- Hr: (TS26, RNA in situ) PMID:10536052
- Syt7: (TS22, RNA in situ) PMID:14681479
- Maoa: (TS22, RNA in situ) PMID:14681479
- Trib2: (TS28, knock-in reporter) PMID:24194600
- Bpifa1: (TS24, RT-PCR) PMID:11396972; (TS26, RT-PCR) PMID:11396972; 2 more
- Birc5: (TS22, RNA in situ) PMID:14681479
- H2bc4 (H2B clustered histone 4): (TS22, RNA in situ) PMID:14681479
- Dnhd1: (TS28, knock-in reporter) PMID:24194600
- Erh (ERH mRNA splicing and mitosis factor): (TS22, RNA in situ) PMID:14681479
- C9orf72: (TS28, knock-in reporter) PMID:24194600
- Smarca4 (SWI/SNF related, matrix associated, actin dependent regulator of chromatin, subfamily a, member 4): (TS23, RNA in situ) PMID:21267068; (TS22, RNA in situ) PMID:14681479
- Ocln: (TS22, RNA in situ) PMID:14681479
- Melk: (TS22, RNA in situ) PMID:14681479
- Psen1: (TS28, knock-in reporter) PMID:24194600
- Fam161a: (TS28, knock-in reporter) PMID:24194600
- Lrrk1: (TS28, knock-in reporter) PMID:24194600
- Tal1: (TS22, immunohistochemistry) PMID:8118024
- Mlh1: (TS28, knock-in reporter) PMID:24194600
- Pex14: (TS22, RNA in situ) PMID:14681479
- Borcs8: (TS28, knock-in reporter) PMID:24194600
- Fam217b: (TS28, knock-in reporter) PMID:24194600
- Rtn4ip1: (TS28, knock-in reporter) PMID:24194600
- Cyren: (TS28, knock-in reporter) PMID:24194600
- Gmnn: (TS24, RT-PCR) PMID:26882546
- Vdac2: (TS22, RNA in situ) PMID:14681479
- Pskh1: (TS28, knock-in reporter) PMID:24194600
- Tst: (TS28, knock-in reporter) PMID:24194600; (TS22, RNA in situ) PMID:14681479
- Myo5c: (TS23, RNA in situ) PMID:21267068
- Tmem138: (TS28, knock-in reporter) PMID:24194600
- Macroh2a1: (TS22, RNA in situ) PMID:14681479
- App: (TS22, RNA in situ) PMID:14681479
- Tkt: (TS22, RNA in situ) PMID:14681479
- Pofut2: (TS22, RNA in situ) PMID:14681479
- Ogdh: (TS22, RNA in situ) PMID:14681479
- Slc9d1: (TS28, knock-in reporter) PMID:24194600
- Ddit3: (TS28, knock-in reporter) PMID:24194600
- Nars1: (TS22, RNA in situ) PMID:14681479
- Rrm2: (TS22, RNA in situ) PMID:14681479
- Nup62: (TS28, knock-in reporter) PMID:24194600
- Ypel1: (TS28, knock-in reporter) PMID:24194600
- Rbp1: (TS28, knock-in reporter) PMID:24194600
- Mcm3ap: (TS22, RNA in situ) PMID:12466854
- Ints12: (TS28, knock-in reporter) PMID:24194600
- Foxj1 (forkhead box J1): (TS27, immunohistochemistry) PMID:26882546; (TS28, RT-PCR) PMID:27965440; 2 more
- Btbd3: (TS28, knock-in reporter) PMID:24194600
- Krt16: (TS23, RNA in situ) PMID:21267068
- Daam1: (TS28, knock-in reporter) PMID:24194600
- Ccdc40: (TS28, immunohistochemistry) PMID:21131974
- Mif: (TS22, RNA in situ) PMID:14681479
- Tmem129: (TS28, knock-in reporter) PMID:24194600
- Prpf18: (TS28, knock-in reporter) PMID:24194600
- Cgn: (TS28, knock-in reporter) PMID:24194600
- Npnt: (TS24, RNA in situ) PMID:11546798
- Arpc5l (actin related protein 2/3 complex, subunit 5-like): (TS28, knock-in reporter) PMID:24194600
- Pde7a: (TS22, RNA in situ) PMID:14681479
- Sirt3: (TS28, knock-in reporter) PMID:24194600
- Fiz1: (TS23, RNA in situ) PMID:21267068
- Gbp2: (TS22, RNA in situ) PMID:14681479
- Zzef1: (TS28, knock-in reporter) PMID:24194600
- Map3k7: (TS28, knock-in reporter) PMID:24194600
- Dst: (TS28, knock-in reporter) PMID:24194600
- Bmp4 (bone morphogenetic protein 4): (TS22, RNA in situ) PMID:14681479; (TS21, RT-PCR) PMID:26093309; 3 more
- Trit1: (TS22, RNA in situ) PMID:14681479; (TS28, knock-in reporter) PMID:24194600
- Marveld3: (TS23, RNA in situ) PMID:21267068
- Iigp1: (TS22, RNA in situ) PMID:14681479; (TS23, RNA in situ) PMID:21267068
- Scarb1 (scavenger receptor class B, member 1): (TS28, knock-in reporter) PMID:24194600
- Pdha1 (pyruvate dehydrogenase E1 alpha 1): (TS22, RNA in situ) PMID:14681479
- Ptprd: (TS22, RNA in situ) PMID:14681479
- Elk1: (TS22, RNA in situ) PMID:14681479
- Dpm3: (TS28, knock-in reporter) PMID:24194600
- Serf2 (small EDRK-rich factor 2): (TS28, knock-in reporter) PMID:24194600
- Lmbr1l: (TS28, knock-in reporter)
- Hmga1: (TS23, RNA in situ) PMID:21267068
- Emc8 (ER membrane protein complex subunit 8): (TS28, knock-in reporter) PMID:24194600
- Gm20186: (TS22, RNA in situ) PMID:14681479
- Ap2b1: (TS22, RNA in situ) PMID:14681479
- St6gal1: (TS22, RNA in situ) PMID:14681479
- Gale: (TS22, RNA in situ) PMID:14681479
- Dpysl4: (TS22, RNA in situ) PMID:14681479
- Igflr1: (TS28, knock-in reporter) PMID:24194600
- Fzd8: (TS28, knock-in reporter)
- Hgd: (TS22, RNA in situ) PMID:14681479
- Plod2: (TS23, RNA in situ) PMID:21267068; (TS22, RNA in situ) PMID:14681479
- Ranbp2: (TS28, knock-in reporter) PMID:24194600
- Dbr1: (TS28, knock-in reporter) PMID:24194600
- Mapk15: (TS28, knock-in reporter) PMID:24194600
- Rnf186: (TS28, knock-in reporter) PMID:24194600
- Man2b1: (TS22, RNA in situ) PMID:14681479
- Zdhhc23: (TS28, knock-in reporter) PMID:24194600
- Ctnna1 (catenin alpha 1): (TS22, RNA in situ) PMID:14681479
- Fosb: (TS28, knock-in reporter) PMID:24194600
- Prdm6 (PR domain containing 6): (TS26, RNA in situ) PMID:16537907; (TS21, RNA in situ) PMID:16537907
- Marchf3: (TS28, knock-in reporter) PMID:24194600
- Wnt10a: (TS24, RNA in situ) PMID:15226823
- Zfp60: (TS28, knock-in reporter) PMID:24194600
- Ift172 (intraflagellar transport 172): (TS28, knock-in reporter) PMID:24194600
- Bub1b: (TS22, RNA in situ) PMID:14681479; (TS23, RNA in situ) PMID:21267068
- Arhgef10: (TS28, knock-in reporter) PMID:24194600
- Erc1: (TS28, knock-in reporter) PMID:24194600
- Zfp871: (TS28, knock-in reporter) PMID:24194600
- Mccc1: (TS22, RNA in situ) PMID:14681479
- Rbp7: (TS22, RNA in situ) PMID:11022035
- Adgrv1: (TS28, knock-in reporter) PMID:24194600
- Rnaset2b: (TS28, knock-in reporter) PMID:24194600
- Cdc34: (TS28, knock-in reporter) PMID:24194600
- Ddx5: (TS22, RNA in situ) PMID:14681479
- Hspa5: (TS28, knock-in reporter) PMID:24194600
- Extl3: (TS22, RNA in situ) PMID:14681479
- Pcdh18: (TS28, knock-in reporter) PMID:24194600
- Kifc5b: (TS22, RNA in situ) PMID:14681479
- Anxa1: (TS23, RNA in situ) PMID:21267068
- Snx27: (TS28, knock-in reporter) PMID:24194600
- Tars1 (threonyl-tRNA synthetase 1): (TS22, RNA in situ) PMID:14681479
- Deup1: (TS28, knock-in reporter) PMID:24194600
- Slc35d1: (TS28, knock-in reporter) PMID:24194600
- Dennd2d: (TS28, knock-in reporter) PMID:24194600
- Acaa1a: (TS22, RNA in situ) PMID:14681479
- Galnt3: (TS22, RNA in situ) PMID:14681479
- Fn1: (TS21, immunohistochemistry) PMID:7526952; (TS17, immunohistochemistry) PMID:8937746; 1 more
- Aldh4a1: (TS22, RNA in situ) PMID:14681479
- Bub1: (TS22, RNA in situ) PMID:14681479
- Gprc5d: (TS28, RT-PCR) PMID:15677768
- Sned1: (TS23, RNA in situ) PMID:21267068
- Chrdl1: (TS21, RNA in situ) PMID:11118896
- Hs3st3b1: (TS22, RNA in situ) PMID:14681479
- Eef1b2: (TS28, RT-PCR) PMID:24589776; (TS27, RT-PCR) PMID:24589776
- Mapk13: (TS23, RNA in situ) PMID:21267068
- Adam8: (TS28, knock-in reporter) PMID:24194600
- Atr: (TS28, knock-in reporter) PMID:24194600
- Krt5: (TS23, RNA in situ) PMID:21267068; (TS28, knock-in reporter) PMID:24194600; 1 more
- Tor1aip1: (TS28, knock-in reporter) PMID:24194600
- Irak2: (TS28, knock-in reporter) PMID:24194600
- Ciroz: (TS28, knock-in reporter) PMID:24194600
- Rabac1: (TS28, knock-in reporter) PMID:24194600
- Mapk3: (TS22, RNA in situ) PMID:14681479
- Slc25a25 (solute carrier family 25 (mitochondrial carrier, phosphate carrier), member 25): (TS28, knock-in reporter) PMID:24194600
- Acsl1 (acyl-CoA synthetase long-chain family member 1): (TS22, RNA in situ) PMID:14681479; (TS23, RNA in situ) PMID:21267068
- Hs3st3a1 (heparan sulfate (glucosamine) 3-O-sulfotransferase 3A1): (TS23, RNA in situ) PMID:21267068
- Htra2: (TS28, knock-in reporter) PMID:24194600
- Acadsb: (TS22, RNA in situ) PMID:14681479
- P3h1: (TS28, knock-in reporter) PMID:24194600
- Lef1: (TS27, western) PMID:17335794; (TS28, knock-in reporter) PMID:24194600
- Foxp1: (TS28, knock-in reporter) PMID:24194600
- Fndc3b: (TS28, knock-in reporter) PMID:24194600
- Nek7: (TS22, RNA in situ) PMID:14681479; (TS28, knock-in reporter) PMID:24194600
- Jak2: (TS23, RNA in situ) PMID:21267068
- Llgl1: (TS22, RNA in situ) PMID:14681479
- Dlst: (TS22, RNA in situ) PMID:14681479
- Mid1 (midline 1): (TS24, RNA in situ) PMID:9467009
- Ldhc: (TS22, RNA in situ) PMID:14681479
- Fbxl22: (TS28, knock-in reporter) PMID:24194600
- Timcc: (TS23, RNA in situ) PMID:21267068
- Peli1: (TS28, knock-in reporter) PMID:24194600
- Gsc: (TS21, RNA in situ) PMID:9226452; (TS22, RNA in situ) PMID:14681479
- Cldn3: (TS23, RNA in situ) PMID:21267068
- Art4: (TS23, RNA in situ) PMID:21267068
- Glud1: (TS22, RNA in situ) PMID:14681479
- Matn4: (TS27, immunohistochemistry) PMID:11279097
- Arnt: (TS25, RNA in situ) PMID:12502753
- Cr1l: (TS28, knock-in reporter) PMID:24194600
- Pigv: (TS22, RNA in situ) PMID:14681479
- Tpcn1: (TS28, knock-in reporter) PMID:24194600
- Epha3: (TS22, RNA in situ) PMID:14681479
- Acsf2: (TS28, knock-in reporter) PMID:24194600
- Lmnb1: (TS23, RNA in situ) PMID:21267068
- Sdha: (TS28, knock-in reporter) PMID:24194600; (TS22, RNA in situ) PMID:14681479
- Ncoa7: (TS28, knock-in reporter) PMID:24194600
- Tnfaip8: (TS23, RNA in situ) PMID:21267068
- Cpxm1: (TS22, RNA in situ) PMID:14681479
- C1qtnf2: (TS28, knock-in reporter) PMID:24194600
- Anapc15 (anaphase promoting complex C subunit 15): (TS28, knock-in reporter) PMID:24194600
- Pdk3: (TS22, RNA in situ) PMID:14681479
- Acadm: (TS28, knock-in reporter) PMID:24194600; (TS22, RNA in situ) PMID:14681479
- Calhm2: (TS28, knock-in reporter) PMID:24194600
- Krt9: (TS28, knock-in reporter) PMID:24194600
- Sumo1: (TS28, knock-in reporter) PMID:24194600
- Ctnnb1: (TS22, RNA in situ) PMID:14681479
- Lpar1: (TS28, knock-in reporter) PMID:24194600
- Slc35e3: (TS23, RNA in situ) PMID:21267068
- Siah1b (siah E3 ubiquitin protein ligase 1B): (TS22, RNA in situ) PMID:14681479
- Cspg4: (TS28, knock-in reporter) PMID:24194600
- Elf2: (TS22, RNA in situ) PMID:14681479
- Dip2a: (TS28, RT-PCR) PMID:20861081
- Sfxn5: (TS28, knock-in reporter) PMID:24194600
- Htra1: (TS23, RNA in situ) PMID:21267068
- Sdhd: (TS22, RNA in situ) PMID:14681479
- Tbx4: (TS21, RT-PCR) PMID:26093309; (TS28, knock-in reporter) PMID:24194600; 3 more
- Ube2o: (TS28, knock-in reporter) PMID:24194600
- Cdca5: (TS28, knock-in reporter) PMID:24194600
- Lypla1 (lysophospholipase 1): (TS28, knock-in reporter) PMID:24194600
